# T4_t5b, d, Brain

Organism: Drosophila melanogaster
Source: singleCellBase
Tissue: Brain

Markers, PMID 32238425 (1):
Tl

Papers: A combinatorial code of transcription factors specifies subtypes of visual motion-sensing neurons in Drosophila
